Compounds and their targets, DGIdb
Organism: Homo sapiens

ISOPROTERENOL SULFATE: ADRB3 (agonist; ChEMBL); ADRB2 (agonist; ChEMBL); ADRB1 (agonist; ChEMBL)
VIBEGRON: ADRB3 (agonist; ChEMBL, GuideToPharmacology, TTD)
SOLABEGRON: ADRB3 (agonist; ChEMBL, GuideToPharmacology, TdgClinicalTrial); ADRB2 (agonist; GuideToPharmacology); ADRB1 (agonist; GuideToPharmacology)
RITOBEGRON: ADRB3 (agonist; ChEMBL, TTD, TdgClinicalTrial)
L742791: ADRB3 (agonist; GuideToPharmacology)
CL316243: ADRB3 (agonist; GuideToPharmacology)
CIMATEROL: ADRB3 (agonist; GuideToPharmacology); ADRB1 (agonist; GuideToPharmacology); ADRB2 (agonist; GuideToPharmacology)
ABEDITEROL: ADRB3 (agonist; GuideToPharmacology); ADRB2 (agonist; ChEMBL, GuideToPharmacology, TTD, TdgClinicalTrial); ADRB1 (agonist; GuideToPharmacology)
AMIBEGRON: ADRB3 (agonist; GuideToPharmacology, TTD, TdgClinicalTrial)
L-748328: ADRB3 (inhibitor; GuideToPharmacology)
CGP 20712A: ADRB3 (inhibitor; GuideToPharmacology); ADRB1 (inhibitor; GuideToPharmacology)
ALANOSINE: ADSS2 (NCI); MTAP (NCI)
LIGNANS: AFP (NCI)
TEGAFUR-URACIL: AFP (NCI); FGF2 (NCI); DPYD (NCI)
MM-093: AFP (TTD)
YTTRIUM Y 90 TACATUZUMAB TETRAXETAN: AFP (binder; ChEMBL)
TTP-4000: AGER (TTD)
PF-4494700: AGER (TTD)
ALAGEBRIUM CHLORIDE: AGER (TTD)
TTP-448: AGER (TTD)
PYRIDOXAMINE: AGER (TTD)
AZELIRAGON: AGER (inhibitor; ChEMBL, GuideToPharmacology)
TTP435: AGRP (TTD)
QUINAPRIL: AGT (NCI, PharmGKB); ACE (TEND, TTD, TdgClinicalTrial); MYC (NCI)
CYT006-ANGQB: AGT (TdgClinicalTrial)
GSK-2586881: AGT (cleavage; ChEMBL)
2-PYRIDYLCARBOXALDEHYDE P-BROMOBENZOYLHYDRAZONE: AGTR1 (DTC)
C-FOS ANTISENSE: AGTR1 (NCI)
MUSCLE RELAXANT: AGTR1 (NCI)
SAPRISARTAN: AGTR1 (TEND, TTD, TdgClinicalTrial)
FORASARTAN: AGTR1 (TEND, TTD, TdgClinicalTrial)
YM-358: AGTR1 (TTD)
Micardis telmisartan: AGTR1 (TTD)
S-474474: AGTR1 (TTD)
CL-329167: AGTR1 (TTD)
ANGIOTENSIN II ACETATE: AGTR1 (agonist; ChEMBL)
L-163,101: AGTR1 (agonist; GuideToPharmacology)
TRV026: AGTR1 (agonist; GuideToPharmacology)
ANGIOTENSIN IV: AGTR1 (agonist; GuideToPharmacology)
TRV023: AGTR1 (agonist; GuideToPharmacology)
